Organism: Homo sapiens
Source: Harmonizome dataset Pathway Commons Protein-Protein Interactions
Set type: interacting protein
Association: protein-protein associations from low-throughput or high-throughput protein-protein interaction data
Measurement: association by data aggregation

Genes (185):
ABI1 ABI2 ADAP1 AKT1 AKT2 AKT3 ALK APC APOA1 ARAP3 ARF6 ARHGAP9 ARHGEF4 BRK1 BTK CBL CD247 CD3E CD40 CD81 CDK1 CDK13 CENPF CISH CXCR1
CXCR2 CXCR4 CYFIP2 CYTH1 CYTH2 CYTH3 DGKZ DOK1 DOK2 EIF4B ELAVL1 EPHA1 EPHB3 EPS8 ERBB3 ETS1 ETS2 FES FN3K GAB1 GAK GSN GTF2B HRAS IKBKG
IKZF3 IL10 IL10RA IL10RB IL11 IL11RA IL12RB1 IL12RB2 IL13 IL13RA1 IL13RA2 IL15 IL15RA IL17A IL17F IL18 IL1A IL2 IL20RA IL21 IL23A IL2RA IL2RB IL2RG IL3RA
IL4 IL4R IL5 IL5RA IL6 IL6R IL6ST IL7 IL7R IL9 INPP5D INSL6 IRF7 IRS1 IRS2 IRS4 ITK ITPR3 JAK1 JAK2 KHDRBS1 KIT KRAS KRT18 KRT74
LCK LEPR LMNB1 MAP2K1 MAP2K2 MAP2K4 MAP2K7 MAP3K1 MAP3K5 MAPK11 MAPK14 MAPK8 MAPK8IP3 MAPK9 MARK1 MEP1B MTIF2 MTOR MYLK MYO18A NCKAP1 NFATC1 NPM1 NRAS PDGFA
PDGFB PDGFRA PDGFRB PDLIM5 PDPK1 PDX1 PIK3CA PIK3R1 PIK3R2 PKM PLCB2 PLCG1 PLD2 PPP2R5E PRKCB PRKCE PRKCZ PRMT5 PTK2B PTPN2 PTPN6 PTPRC PTPRK RAB35 RAC1
RAD17 RHOA RHOB RHOC SGK1 SGMS1 SH2B2 SH3GL3 SHB SIGLEC10 SMC6 SMPD1 SOCS1 SOCS3 SOCS5 SOS1 STAM STAM2 STAT1 STAT2 STAT3 STAT4 STAT5A STAT5B STAT6
SYK TYK2 UBASH3A UBC UGCG UHRF2 VAV2 VIL1 WASF1 WASF2

Gene list: JAK3
Janus kinase 3. The protein encoded by this gene is a member of the Janus kinase (JAK) family of tyrosine kinases involved in cytokine receptor-mediated intracellular signal transduction. It is predominantly expressed in immune cells and transduces a signal in response to its activation via tyrosine phosphorylation by interleukin receptors. Mutations in this gene are associated with autosomal SCID (severe combined immunodeficiency disease). [provided by RefSeq, Jul 2008] (NCBI Entrez Gene Database, 3718)
Link: http://www.ncbi.nlm.nih.gov/gene/3718
